Organism: Homo sapiens
Source: Harmonizome dataset GeneSigDB Published Gene Signatures
Set type: PubMedID
Association: gene-PubMedID associations by PubMedID of publication reporting gene signature
Measurement: association by data aggregation

Genes (41):
RBM8A SFPQ LSM4 FEN1 MTREX THOC1 SF3B3 SNRPA MAGOHB SNRNP70 EXO1 LSM3 LSM1 TRA2A DDX39A HNRNPR THOC2 MYB ZCCHC8 SNRPC CIRSR PPIH SNRPB SNRNP200 HNRNPA2B1
HNRNPCL1 NONO RNASEH2A SNRNP25 SNRPEP2 SRSF2 SRSF3 SNRPB2 SYNCRIP SNRPD1 HNRNPA1 SNRPA1 PNN TRA2B PRP4K SRPK1

Gene list: 19014521-TableS6a
Study: PMID:19014521
Link: http://genesigdb.org/genesigdb/signaturedetail.jsp?signatureId=19014521-TableS6a
